Organism: Homo sapiens
Source: Harmonizome dataset HMDB Metabolites of Enzymes
Set type: metabolite
Association: protein-metabolite associations by manual literature curation
Measurement: association by literature curation

Genes (34):
APOA1, APOA4, APOA5, APOB, APOC3, APOE, CD36, CEL, CES1, CETP, CPT1A, CPT1B, CPT2, DGAT1, DGAT2, LIPA, LIPC, LIPE, LIPF, LIPG, LPL, MGLL, MOGAT1, MOGAT2, MOGAT3,
MTTP, P4HB, PLB1, PNLIP, PNLIPRP1, PNLIPRP2, PNPLA3, PNPLA4, SLC27A1

Set: TG(15:0/16:0/20:2n6)
Link: http://www.hmdb.ca/metabolites/HMDB43034
